# ALG13-CDG ORPHA:324422

Organism: Homo sapiens
Source: Enrichr library Orphanet Augmented 2021
Set type: genes associated with a disease
Resource: http://www.orphadata.org/

Genes (101):
ABHD18, AGO3, ALG13, ANGEL2, ANKRD36, ANKRD36B, ARL17B, ASB3, ATAD2B, ATF7IP, BBIP1, BMS1P1, BRWD1, BTAF1, CCDC66, CCNL1, CCNT2, CENPC, CEP135, CEP95, CHD2, CLK4, CNOT2, CRBN, DDHD1,
DMTF1, ELF2, EPC1, FAM76B, FNBP4, GCC2, HAUS3, HELB, HELZ, ICE2, INO80D, KIN, KMT2E, KPNA5, KRABD5, LINS1, MCM9, MYSM1, N4BP2L2, NAA16, NKTR, NSUN6, ODF2L, OFD1, PAN3,
PAPOLG, PCF11, PHC3, PHIP, PNISR, PPIP5K2, PTBP2, RABGAP1L, RBM26, RBM39, RNPC3, RPAP2, RRN3P1, RSRC2, SCAF11, SECISBP2, SENP7, SEPTIN7P2, SHPRH, SMC5, SMG1, SMG1P3, SREK1, SRSF11, TBC1D32,
TENT2, THOC2, TIGD1, TMEM161B, TTC14, TYW5, ZFC3H1, ZMYM6, ZNF207, ZNF224, ZNF26, ZNF292, ZNF326, ZNF33A, ZNF345, ZNF430, ZNF431, ZNF451, ZNF493, ZNF571, ZNF585A, ZNF675, ZNF708, ZNF721, ZNF891,
ZNG1A
